GOMF_CHOLINE_BINDING
Homo sapiens, MSigDB 2026.2.Hs, GO molecular function

choline binding

Exact source: GO:0033265

Members (5):
BCHE ACP3 SLC5A7 FLVCR2 CRP
